regulation of NLRP3 inflammasome complex assembly
Bos taurus, Gene Ontology annotations

Any process that modulates the frequency, rate or extent of NLRP3 inflammasome complex assembly.

Identifier: GO:1900225
Synonyms: regulation of NALP3 inflammasome complex assembly
Parent terms: is a regulation of protein-containing complex assembly; part of regulation of inflammasome-mediated signaling pathway
Regulates: regulates NLRP3 inflammasome complex assembly
Child terms with annotated genes: negative regulation of NLRP3 inflammasome complex assembly (11); positive regulation of NLRP3 inflammasome complex assembly (22)
Aspect: biological process
Evidence codes: IEA electronic annotation

Genes annotated directly (2):
- EIF2AK2 (eukaryotic translation initiation factor 2 alpha kinase 2): involved in, IEA
- KCNK13 (potassium two pore domain channel subfamily K member 13): involved in, IEA

Further genes annotated to more specific terms (33):
ZDHHC12 CSNK1A1 TLR4 LATS2 NLRC3 ZDHHC5 TREM2 MAVS MARCHF5 BRCC3 FBXL2 MYD88 OR6A2 ZNFX1 CASR ABHD8 PTPN22 NEK7 CD36 FAM120A CPTP ABHD17A TLR9 BTK ADCY7
TLR6 ZDHHC1 TRIM65 PPP2CA MARK4 PRKD1 LATS1 USP50
